abnormal t follicular helper cell number
Mus musculus (genes given as human orthologs), Harmonizome dataset MPO Gene-Phenotype Associations

anomaly in the number of the CD4-positive, CXCR5-positive, CCR7-negative alpha-beta T cells located in follicles of secondary lymph nodes that expresses high levels of BCL-6, ICOS and PD1 and stimulate follicular B cells to undergo class-switching and antibody production (Mammalian Phenotype Ontology, MP_0010185)

Link: http://www.informatics.jax.org/searches/Phat.cgi?id=MP:0010185
Set type: phenotype
Association: gene-phenotype associations from phenotyping studies of knockout mice
Measurement: association by various assays depending on phenotype

Genes (9):
BCL6, ITFG2, BATF, RC3H1, SCARF1, ID3, TNFSF15, PNP, TNIP1
